Disease: progressive myoclonus epilepsy 4
Species: Xenopus laevis
Database: Alliance of Genome Resources disease annotations
Description: A progressive myoclonus epilepsy characterized by progressive myoclonic epilepsy often associated with renal failure that has material basis in homozygous or compound heterozygous of mutation in the SCARB2 gene on chromosome 4q21.1.
Identifier: DOID:0111444
Synonyms: action myoclonus-renal failure syndrome; AMRF; EPM4; myoclonus nephropathy syndrome; myoclonus-nephropathy syndromes; progressive myoclonic epilepsy 4
Parent terms: is a autosomal recessive disease; is a kidney failure; is a progressive myoclonus epilepsy
Evidence codes: IEA electronic annotation

Associated genes (2):
- scarb2.L (scavenger receptor class B member 2 L homeolog): implicated via orthology, IEA based on SCARB2 (Hsa)
- scarb2.S (scavenger receptor class B member 2 S homeolog): implicated via orthology, IEA based on SCARB2 (Hsa)
